Set: moxifloxacin
Species: Homo sapiens
Database: Harmonizome dataset CTD Gene-Chemical Interactions
Description: A quinolone that consits of 4-oxo-1,4-dihydroquinoline-3-carboxylic acid bearing a cyclopropyl substituent at position 1, a fluoro substitiuent at position 6, a (4aS,7aS)-octahydro-6H-pyrrolo[3,4-b]pyridin-6-yl group at position 7 and a methoxy substituent at position 8. A member of the fluoroquinolone class of antibacterial agents. (Chemical Entities of Biological Interest Ontology, CHEBI_63611)
Link: http://ctdbase.org/detail.go?type=chem&acc=C104727
Set type: chemical
Association: gene-chemical associations by manual literature curation
Measurement: association by literature curation

Genes (14):
- CXCL8 (C-X-C motif chemokine ligand 8)
- IFNG (interferon gamma)
- IL1B (interleukin 1 beta)
- IL4 (interleukin 4)
- KCNH2 (potassium voltage-gated channel subfamily H member 2)
- MAPK1 (mitogen-activated protein kinase 1)
- MAPK3 (mitogen-activated protein kinase 3)
- RELA (RELA proto-oncogene, NF-kB subunit)
- TNF (tumor necrosis factor)
- TOP1 (DNA topoisomerase I)
- UGT1A1 (UDP glucuronosyltransferase family 1 member A1)
- UGT1A3 (UDP glucuronosyltransferase family 1 member A3)
- UGT1A7 (UDP glucuronosyltransferase family 1 member A7)
- UGT1A9 (UDP glucuronosyltransferase family 1 member A9)
